# hsa-miR-1290

Organism: Homo sapiens
Source: DIANA-TarBase v9

Targets supported by HITS-CLIP (8):
- KPNB1 (karyopherin subunit beta 1)
- STMN1 (stathmin 1)
- VKORC1L1 (vitamin K epoxide reductase complex subunit 1L1)
- PDS5A (PDS5 cohesin associated factor A)
- H3C7 (H3 clustered histone 7)
- GNB1 (G protein subunit beta 1)
- PAFAH1B1 (platelet activating factor acetylhydrolase 1b regulatory subunit 1)
- STOML1 (stomatin like 1)

Targets supported by HITS-CLIP, PAR-CLIP (1):
WEE1

Targets supported by PAR-CLIP (801):
AASDHPPT, TOMM70, XPO1, PCM1, TALDO1, ORMDL3, RORA, GOPC, ZNF549, G3BP1, TENT4B, AHNAK, C6orf47, EFCAB14, TEFM, RPL6, USP15, CYP1A2, APOBEC1, EDRF1, MTF1, BUB3, ATRX, FBXO28, STK4,
CDK17, CLOCK, KMT2A, MRPS31, ATXN1L, TNRC6A, FBXO42, CCT3, CDC7, ACTR10, NPTN, RBM47, NCBP3, ZNF107, AFF4, ATXN7L3B, TMEM39B, BLTP3B, SKIL, FUBP3, TRIP12, KPNA1, RNF38, RAB18, PPP4R2,
IPCEF1, ATP6V1C1, RAP2C, GPR15, INAFM2, BCORL1, TPRG1L, NR3C1, ZNF430, CDKL3, PKM, RABGAP1, CREBRF, RMND5A, KMT2E, FCHSD2, ZBTB5, EEF2, SASS6, GALNT3, ERBIN, MED21, KAT2B, RNF214, PKN2,
HADHA, CREB5, GNAQ, DRAM1, EP300, SHOC2, FEM1C, SUGT1, YME1L1, COG5, CCNT2, SENP6, COPB1, TET2, GUCY1A1, ATG16L1, PHF19, NDUFV3, MAPKAP1, CLSPN, TTC8, UBE3A, FAM222B, TRMT61B, PCDH7,
CASD1, DCAF1, WDR36, ETF1, KIFC2, MMRN1, GOLGA4, FBN1, CTNNA1, PABPC4, CALM3, ARAP2, RAD51, RPS27L, SMG1, EPC1, FARP2, SPTA1, CANX, SLC16A7, RAB14, ZNF675, XRN2, HIGD2A, CPEB3,
SAP30L, DICER1, HAUS2, MED13L, RTL8C, PIK3R4, RPL28, RPLP1, RBBP9, PPP2R2A, KIF18A, PPM1A, FGD4, XRCC6, ZMYM6, TMEM33, F13A1, SETX, H3C10, ZC3H8, PHB2, EIF3H, KHDRBS1, RBL1, NSMCE2,
IER5L, FNIP2, RBM48, CDC27, PPP4R3B, PAIP2, OAS2, ICE1, TNPO1, ANKRD44, KIAA1328, LSM11, TRPM5, TSC1, BET1L, VEZT, LAP3, PRELID3B, DHX33, FOXJ3, ZRANB2, HAUS5, ZBTB20, NETO2, ARRDC3,
KIF5B, PICALM, DFFA, SV2C, PDZD8, WASL, ZNF331, CSTF2T, ROCK1, SCYL2, ANAPC16, ALDH9A1, KIAA0040, H2BC14, SUN1, RNF34, ZNF184, FAM168A, MSH5, UBE2K, TMEM138, CKAP5, DCP1A, ADRB1, KDM5B,
ZNF639, SOS1, FNIP1, YWHAZ, MSH2, CHD1, TRIM38, E2F7, TNRC6C, NLN, CDK6, CBX6, COQ10B, UQCRQ, GMFB, TAOK1, IKZF3, FSD1L, ZNF189, ZNF518B, STRN3, CDV3, GOLPH3, PRPF40A, RIF1,
RAP2B, SAV1, RPA1, RASGRP3, ZBTB7A, ELK3, RAB11A, ELMO1, PTAR1, MTNAP1, BRIP1, KLF12, HNRNPH3, ZKSCAN2, UQCRB, FDFT1, CAND1, ABHD12, GOSR2, CNOT4, MRC2, POLL, ZNF148, THAP5, KPNA3,
ATXN7L3, EXOC2, STK3, ASCC2, DUSP14, SLC39A6, EIF4G2, HMG20A, TAX1BP1, MEX3A, ZNRD2, UHMK1, FHIP2A, NDRG1, BPTF, MGAT4D, SMC4, GNAI3, WDR33, MALT1, DHX29, LRRN1, SYNE1, XRCC5, ARL6IP1,
LRRCC1, TP53INP1, SUCO, SACK1D, TPRKB, RC3H2, PRKAB2, KMT5B, SDHB, RCOR1, OTUD1, GLS, ADAR, RTF1, PRKAA1, DCP2, SACS, PIGV, POLQ, CNOT7, TRAF3, VPS54, SETD2, PPP6C, PWWP2A,
CALM2, KIF3A, MNX1, IER3IP1, EFR3A, SLAIN1, MT-ND3, CHRAC1, IL6ST, SUPT6H, SCAMP1, LRRC8B, ELL, CDK19, VCP, PPP1CB, SON, VMA21, CPSF6, DDX21, BRWD1, RAD23B, PHF6, PHF3, ZFP91,
PIM2, NOLC1, CERT1, TRIM33, CUL9, FAM217B, SLC1A5, ATF2, UBE2D2, PDCD6IP, PSIP1, ZNF124, FAM76B, SCMH1, DNAJB9, LOC128125822, DTL, CREBZF, HNRNPK, YWHAQ, ESD, NMT1, ACACA, DDX42, GATC,
EEF1E1, UBR5, VPS35, CALM1, DOCK10, PCBP3, SYNCRIP, BRMS1L, LTA4H, STK24, DUOX1, SP3, UBN2, AUH, TBL1XR1, SLC25A17, ABCG1, PTBP3, USP20, NOL8, HPS3, POLR2B, MED1, OGT, MOB1B,
CDK12, ATP5F1A, PGK1, NFE2L2, RBBP5, PDS5B, HERPUD2, ZNF804A, NUBP1, AGO2, CNOT6, TMEM184C, MARCHF7, MED6, C5orf22, SP2, SLC38A1, ZNF367, NKRF, PIM1, TSGA10, ZBTB38, CHD4, PTPRK, DDX20,
ECPAS, ATG4A, STARD4, ARL5A, MISO1, CDH15, MED14, PTGER4, FBXO34, WDR48, USP9X, SAMD12, TMEM268, MYD88, TGDS, BMI1, SEC31A, COPS2, ELF2, OSBPL8, UBQLN2, SLAIN2, PITPNB, NBDY, ZBP1,
MRPL3, EIF3M, PACRGL, ENY2, ADD3, MOB4, SKP2, STRN, NRDC, PECR, ELOA, AGO3, UBE2V2, DDB2, RAD21, NSD3, SNX27, ZNF451, DGKD, HSPA4, NUDCD1, STAM2, POLR2F, RAG1, FNDC3B,
DARS1, MSL2, GALNTL6, ZNF714, CLTC, CPOX, PPIL4, EHD1, PLPP3, PPP3R1, UHRF2, RPL37A, PURB, WDFY3, RIPK2, FYRD1, ZNF292, SLC38A2, ARHGAP12, ACAP2, CPEB2, PBRM1, BAZ1B, ANKRD12, SAMD9L,
GNB4, CD109, OGA, BRINP3, CBLL1, CEP63, GTF3A, USF3, PTMA, KIF20A, RSF1, MT-ATP6, HSPE1, TBC1D22A, IFIT1, OTULIN, ESYT1, TOB1, ZNF142, PALM2AKAP2, CAMK2D, ANKRD17, TMPO, ZNF827, GRSF1,
FSTL5, RNF213, UBR3, DNAJA3, GIGYF2, GNL3L, FBXO25, NT5E, CDON, ZNF615, DYRK1A, CCNJ, ZNF638, MYO1D, MIER3, KPNA2, CCAR1, ATP6V0D1, LARP4, TOMM20, TGIF2, RSPRY1, SFT2D1, SRSF10, IPO7,
RIMOC1, ZNF655, PRDM1, ATG5, SPRED1, ERCC6, COPZ1, PRDM2, MTPN, MACROD2, APPBP2, PRPS2, SRRM2, E2F8, ZNF551, CCNL1, RNF19A, OXR1, AGO4, IMPA1, MFSD6, DDHD1, MAPK8IP3, DIMT1, C21orf91,
VPS4A, TERF2, SLF2, REXO1, RNF168, CLASP1, ZNF43, LRIF1, GMPS, SEPHS1, ZNF182, SBNO1, RPL35A, CFLAR, TSC22D2, MRPL42, CD48, HSPA2, RAD51AP1, CAPZA2, UBAP2L, HMGXB4, DHX15, ZNF146, LHFPL2,
VEZF1, CPSF2, BTLA, LNPEP, CHD8, MAPK1, NDUFA8, KMT2D, RASSF8, MBNL3, HSDL1, CCNI, MAT2A, PER2, STK38, NFIB, EIF4A2, HNRNPH1, RBM12, ZHX1, ID3, CSTF1, NRAS, THUMPD1, ZFP36L2,
ADSS2, ZNF134, RALBP1, BRD10, CELF1, KRR1, SGMS1, FNDC3A, RAB11FIP2, ASH1L, TGFBRAP1, APOBEC3G, ADNP, TNFSF14, FAM193A, APC, PHIP, ZNF93, SETD7, LARP4B, ARID5B, PIGW, SNX13, ELP2, RNGTT,
BORCS6, DIP2B, VASH2, PCLO, CTNND1, SPMIP4, PPIL1, GADD45B, GBP4, CACUL1, LCOR, EP400, MED13, NOTCH2, GCNT2, ZNF644, NRBP1, DYNLT1, MAP2K1, NCKAP1, HYCC2, SETD5, PSMD5, IRF1, QSER1,
SNX16, LRRC58, PCNA, MYO10, ARID2, FRMD4B, MAP3K5, TRAPPC10, NQO1, TAF7, IQGAP2, CDK5RAP2, CHIC1, SF3B1, ZNF680, EBF1, VPS45, IFT38, SPTBN1, PRKCD, AK3, KDM2A, RGS17, CCND2, NEO1,
ATF7IP, LATS1, TAF3, KIFBP, TACC2, PATZ1, SIX4, PPP1R15B, IQGAP1, MRPL19, KRIT1, ESYT2, B2M, ARHGEF18, IPO8, CENPN, GTF2A1, PGAP1, DHCR24, RAB12, RALGPS1, RAB21, CRYBG1, PPP1R8, ITCH,
TMCC1, BTAF1, CASP3, MYO1E, BKGD, LYRM7, NFU1, BCAS4, GANAB, ARF4, CDKN1A, FAM241A, UBE2D3, RAPGEF2, MINK1, WDR43, SLC35A3, CSNK2A2, ZNF317, METTL5, POT1, ZNF253, PGM2, RBM27, HNRNPH2,
ZC3H15, TCEANC, TIPARP, PAK5, TM6SF1, STK35, SPECC1L, CRK, MLLT3, RHOA, KMT2C, FAM107B, SLC25A6, FBXO11, TUBGCP3, TUBD1, PDCD10, LACTB2, PPP4R3A, EXOC8, SLC10A3, CMTR2, CHD9, LDHB, C8orf76,
CTC1, CETN3, TPM4, RPL35, ZNF589, DCBLD2, ETV1, ZBTB37, FNBP4, EIF5, GLYR1, ETFA, TRIB1, ECD, RAB8B, ZNF445, ATP2A2, VPS52, SMIM13, MRPL15, NECTIN3, EPRS1, SNRK, SSR1, MBNL1,
WAPL, HSP90AA1, ZFAND3, SAMD4A, TCERG1, SAP130, STYX, GATAD2B, EXD2, TMEM38B, KDM5A, ID2, EIF2S1, SPTSSA, REPS1, ZNF484, UBE2D1, RRM1, DDX18, UBE4A, VAMP4, MTDH, GDI1, KIF13B, CYP26B1,
GRAMD4
